Gene set: abnormal osteoblast morphology
Species: Mus musculus (genes given as human orthologs)
Database: Harmonizome dataset MPO Gene-Phenotype Associations
Description: any structural anomaly of a skeletogenic cell that secretes osteoid, is capable of producing mineralized (hydroxyapatite) matrix, is located adjacent to or within osteoid tissue, and arises from the transformation of a preosteoblast cell (Mammalian Phenotype Ontology, MP_0004986)
Link: http://www.informatics.jax.org/searches/Phat.cgi?id=MP:0004986
Set type: phenotype
Association: gene-phenotype associations from phenotyping studies of knockout mice
Measurement: association by various assays depending on phenotype

Genes (98):
- ADIPOQ (adiponectin, C1Q and collagen domain containing)
- AKR1A1 (aldo-keto reductase family 1 member A1)
- ALPL (alkaline phosphatase, biomineralization associated)
- ATF4 (activating transcription factor 4)
- BGN (biglycan)
- BMAL1 (basic helix-loop-helix ARNT like 1)
- CEBPB (CCAAT enhancer binding protein beta)
- CLCN7 (Cl-/H+ antiporter 7)
- CNN1 (calponin 1)
- COL12A1 (collagen type XII alpha 1 chain)
- COL1A1 (collagen type I alpha 1 chain)
- COL1A2 (collagen type I alpha 2 chain)
- CREB3L1 (cAMP responsive element binding protein 3 like 1)
- CRH (corticotropin releasing hormone)
- CSF1 (colony stimulating factor 1)
- CSF1R (colony stimulating factor 1 receptor)
- CTHRC1 (collagen triple helix repeat containing 1)
- DKK2 (dickkopf Wnt signaling pathway inhibitor 2)
- DLX5 (distal-less homeobox 5)
- EBF1 (EBF transcription factor 1)
- EGFR (epidermal growth factor receptor)
- EIF2AK3 (eukaryotic translation initiation factor 2 alpha kinase 3)
- ESR1 (estrogen receptor 1)
- ESR2 (estrogen receptor 2)
- ESRRA (estrogen related receptor alpha)
- EVC2 (EvC ciliary complex subunit 2)
- FBLIM1 (filamin binding LIM protein 1)
- FGF18 (fibroblast growth factor 18)
- FGFR1 (fibroblast growth factor receptor 1)
- FGFR2 (fibroblast growth factor receptor 2)
- FGFR3 (fibroblast growth factor receptor 3)
- FIG4 (FIG4 phosphoinositide 5-phosphatase)
- FOS (Fos proto-oncogene, AP-1 transcription factor subunit)
- FZD9 (frizzled class receptor 9)
- GATA1 (GATA binding protein 1)
- GJA1 (gap junction protein alpha 1)
- GNPTAB (N-acetylglucosamine-1-phosphate transferase subunits alpha and beta)
- HIVEP3 (HIVEP zinc finger 3)
- HTR1B (5-hydroxytryptamine receptor 1B)
- ID4 (inhibitor of DNA binding 4)
- IDUA (alpha-L-iduronidase)
- IGF2 (insulin like growth factor 2)
- IHH (Indian hedgehog signaling molecule)
- IL10 (interleukin 10)
- IL6 (interleukin 6)
- IL6ST (interleukin 6 cytokine family signal transducer)
- INPP4B (inositol polyphosphate-4-phosphatase type II B)
- IRAK3 (interleukin 1 receptor associated kinase 3)
- IRS1 (insulin receptor substrate 1)
- ITGB1BP1 (integrin subunit beta 1 binding protein 1)
- JAM2 (junctional adhesion molecule 2)
- KL (klotho)
- KLF10 (KLF transcription factor 10)
- LRP5 (LDL receptor related protein 5)
- MIA3 (MIA SH3 domain ER export factor 3)
- MMP14 (matrix metallopeptidase 14)
- MMP2 (matrix metallopeptidase 2)
- NACA (nascent polypeptide associated complex subunit alpha)
- NBR1 (NBR1 autophagy cargo receptor)
- NF2 (NF2, moesin-ezrin-radixin like (MERLIN) tumor suppressor)
- NFE2 (nuclear factor, erythroid 2)
- NPR3 (natriuretic peptide receptor 3)
- NPY4R (neuropeptide Y receptor Y4)
- NR3C1 (nuclear receptor subfamily 3 group C member 1)
- NXN (nucleoredoxin)
- PER1 (period circadian regulator 1)
- PHEX (phosphate regulating endopeptidase X-linked)
- PPARG (peroxisome proliferator activated receptor gamma)
- PRDM5 (PR/SET domain 5)
- PRKCD (protein kinase C delta)
- PTH (parathyroid hormone)
- PTHLH (parathyroid hormone like hormone)
- RASSF2 (Ras association domain family member 2)
- RUNX2 (RUNX family transcription factor 2)
- SBNO2 (strawberry notch homolog 2)
- SH3BP2 (SH3 domain binding protein 2)
- SIGLEC15 (sialic acid binding Ig like lectin 15)
- SLC30A5 (solute carrier family 30 member 5)
- SMPD3 (sphingomyelin phosphodiesterase 3)
- SOST (sclerostin)
- SP3 (Sp3 transcription factor)
- SPARC (secreted protein acidic and cysteine rich)
- STAT1 (signal transducer and activator of transcription 1)
- SUCO (SUN domain containing ossification factor)
- TBX22 (T-box transcription factor 22)
- TGFB1 (transforming growth factor beta 1)
- TMEM119 (transmembrane protein 119)
- TMEM64 (transmembrane protein 64)
- TNF (tumor necrosis factor)
- TNFRSF11A (TNF receptor superfamily member 11a)
- TNFRSF11B (TNF receptor superfamily member 11b)
- TOB1 (transducer of ERBB2, 1)
- TRIP11 (thyroid hormone receptor interactor 11)
- TWIST1 (twist family bHLH transcription factor 1)
- TWIST2 (twist family bHLH transcription factor 2)
- VDR (vitamin D receptor)
- WWOX (WW domain containing oxidoreductase)
- WWP1 (WW domain containing E3 ubiquitin protein ligase 1)
